Life stage: unfertilized egg Ce
Species: Caenorhabditis elegans
Database: WormBase development annotations
Identifier: WBls:0000669
Parent terms: is a all stages Ce; part of all stages Ce

Genes expressed at this stage (4):
- scl-1 (SCP domain-containing protein): WBPaper00005759
- hsf-1 (Heat shock transcription factor hsf-1): WBPaper00040870
- lin-41 (Protein lin-41): WBPaper00045803
- meg-3 (uncharacterized protein): WBPaper00046196

Genes expressed at this stage: WBPaper00041179 (5):
fkb-1, fkb-2, fkb-3, fkb-5, fkb-6
